Charcot-Marie-Tooth disease type 2A2B
Xenopus tropicalis, Alliance of Genome Resources disease annotations

A Charcot-Marie-Tooth disease type 2 characterized by onset of peripheral neuropathy in the first years of life that has material basis in homozygous or compound heterozygous mutation in the MFN2 gene on chromosome 1p36.22.

Identifier: DOID:0111557
Synonyms: AR-CMT2, Ouvrier type; autosomal recessive Charcot-Marie-Tooth disease, Ouvrier type; axonal Charcot-Marie-Tooth disease, autosomal recessive, type 2A2B; axonal Charcot-Marie-Tooth disease, type 2A2B; CHARCOT-MARIE-TOOTH DISEASE, AXONAL, AUTOSOMAL RECESSIVE, TYPE 2A2B; CMT2A2B
Parent terms: is a autosomal recessive disease; is a Charcot-Marie-Tooth Disease Type 2A2
Evidence codes: IEA electronic annotation

Associated genes (2):
- mfn2 (mitofusin 2): implicated via orthology, IEA based on FZO1 (Sce), MFN2 (Hsa)
- mfn1 (mitofusin 1): implicated via orthology, IEA based on FZO1 (Sce)
